PMC9508118-42003 2022 3857 MOESM6 ESM.xlsx-d-Classification Of Camel SON Basal Genes - Enzymes SON
Homo sapiens, Enrichr library Rummagene transcription factors

Study: PMC9508118
Set type: gene sets mined from supplementary tables of open-access papers
Resource: https://rummagene.com/

Genes (1192):
PDE3A, CNDP1, PINK1, CLOCK, FOLH1, RPS6KA5, STK32B, ADAM15, ADAM21, HMOX1, ACAT1, PC, ALOX12, CSNK2A3, CYP21A2, ERN2, SIRT6, TEC, CDKL2, PRKAG3, CYP4F11, MLKL, MYLK2, GGCT, CA2,
TTN, PRMT7, TPH2, CA13, PIP5K1C, CDK16, CPA6, EIF2AK1, TPTEP2-CSNK1E, FBXO10, RIPK1, MMP16, EGLN3, MAPK14, LTA4H, CYP2A13, MMP19, PDE8B, CYP2F1, CTH, IMPDH1, PRKCZ, CDKL4, CASP8, PSMB1,
DPEP2, PLA2G4D, PDK1, CYP26A1, ULK2, PIP4K2B, ERN1, PBK, STK38L, HIPK3, TLK2, ADAMTS10, STK39, NEK9, MMP15, KAT2B, CYP4X1, KMT2E, MATK, BRSK1, CDK14, EHMT1, SRMS, TBK1, INPP5D,
CASP1, CYP7B1, FPGT-TNNI3K, ARG2, SIRT3, AKT3, CYP2D7, BAP1, MAP3K20, PIK3CB, EGLN1, CPA5, INPP5K, MAPK7, CHUK, PGA3, PDE2A, CPD, SGK3, LIPF, CYP17A1, ZAP70, STK38, WEE1, CYP4V2,
GAK, FNTA, ALPK1, DHFR, PLD2, NEK3, TSSK4, NEK4, SENP1, PKN1, PRKD2, PLA2G4A, CDK8, TNIK, ABHD2, ANKK1, MAPK1, CASP6, ADAM20, TPP2, INPPL1, ACAT2, CTSV, GCK, ITK,
TOP1MT, KDM3A, PCSK1, BTK, CDK2, PRKD3, IDH2, PADI3, PAH, DNPEP, PAK5, MAP3K19, KMT2D, PLK4, OGG1, BRD9, CAMKK1, AOAH, GRK3, NEK6, PKDCC, MMP24, PLA2G7, PCSK5, CSK,
PRMT9, PI4K2B, TRIM33, MAPK10, SCYL2, RPS6KB1, ECE1, GRK4, SPHK2, PIK3CG, F10, CEL, MAPK4, DDAH2, LRRK2, GSK3A, HDC, ILK, PCSK4, ADAM19, SGPP1, MINK1, FDFT1, NSMAF, TNKS2,
USP2, PIK3R2, KDM4C, PRMT3, STK24, NRK, PIP4K2C, MKNK1, SIRT5, HSD11B1, PRKCA, ADAM28, PTPN1, PLCB3, PRMT2, ADAM7, STK25, CDK18, KLK1, KL, XPNPEP1, PSEN2, MMP13, KDM3B, CLK2,
PRKCG, MMP28, RIOK2, CELA1, PRMT5, NPEPPS, CYP2S1, PAK3, MMP3, BUB1, MBTPS1, IRAK1, LGMN, PLA2G2E, FBXO11, CDC42BPB, MAP3K7, MOK, CYP51A1, PRKCI, COQ8B, CYP2D6, GLS, KDM4D, ACE,
NT5C3A, NT5C1B-RDH14, PI4KA, KLK7, ACR, ALDH2, MAP2K4, CTRC, ADAMTS1, HMGCR, MFN1, CPVL, ECE2, MARK3, ATAD2B, PSMB6, PCSK9, PREPL, CLK1, STK35, PIP4K2A, ADCY3, PFKFB3, CAMK2B, SMG1,
AEBP1, ADCK5, PDE1B, PON2, TSSK6, AHCY, FURIN, RAF1, PDE6B, IMPDH2, CERS3, CYP2B6, CASP2, PIM2, TYMS, CARM1, PNP, PIM1, PDPK1, MAP3K6, PRKCH, PSMB5, PNMT, CES1, CIT,
BACE2, CYP1A1, PRKACB, CPE, CERS6, PRKCB, PRKAB2, PLA2G2A, PDE6A, CPXM2, KDM1A, DPP7, ALOX15B, SRPK2, SCYL1, CASP7, MYLK, METAP1, CASP3, PRDM2, ADAMTS5, FAP, ADCY7, RSKR, BRD3,
TRIB1, MAP4K1, NCOA3, SPR, ASAH2, KAT7, RPS6KA6, CERK, PRKAR1A, MMP9, PLCZ1, PRKACA, CA14, CAMK1, STK11, DPP3, ADAMTS19, LIPG, SMPD1, SRC, MMP1, PLAT, CDK9, LPIN3, ADCY5,
SBK2, CYP1A2, STK3, CGAS, PRKAB1, GBA1, CSNK1D, METAP2, PTK2, PIP5K1A, CTSG, TWF2, CDKL3, CAMK1G, CPQ, IRAK2, PDIK1L, AMY2A, PIK3C2A, GRK2, DPYD, CASK, MDM2, PTGES2, ADAMTS6,
BRD7, MMP23B, FER, DOT1L, EIF2AK4, JMJD6, PIKFYVE, KDM4F, DEGS1, MKNK2, F2, SPTLC1, CDK13, SMYD2, TLK1, MMP12, JAK3, RIOK1, MVK, COQ8A, HSD17B2, MAPKAPK5, HCK, HPD, AOPEP,
AMY2B, PLAU, HSD11B2, PORCN, ALDH5A1, MAP2K7, TRIM24, TNNI3K, PRKCQ, AMY1B, HPSE, NEK11, RPS6KC1, DHODH, TMPRSS2, BUB1B-PAK6, CYBB, PCSK7, MAPK13, ULK4, MAP4K3, CDK17, BMP2K, ENPEP, RPS6KA2,
PLA2G2F, PIK3C3, CDK5, PCSK2, RIOK3, PLA2G6, HMGCS2, PHKG2, STK16, PDE5A, RIPK3, ADAM22, PDE6H, DUOX1, PRKAR2A, TDO2, PDE1C, LOX, CDKL1, CERS1, TBCK, HDAC6, EGLN2, SRPK3, TRRAP,
ADAM2, ADAMTS20, PLA2G5, HDAC9, PDK4, CSNK1G2, ROCK1, CSNK1G3, KAT6B, UGCG, PADI1, PPM1D, MAP3K3, CHURC1-FNTB, HMOX2, KMO, DAGLB, CAT, SMPD3, SGK1, ROCK2, PLCB4, BRD2, WNK3, TRIO,
CNDP2, ANPEP, INPP5J, CYP3A5, CYP2R1, CDK1, PLCG2, CMA1, KDM4A, CPB1, NT5C, OBSCN, PIK3R3, CAMKK2, LNPEP, NOS3, PTGIS, DPP8, KAT6A, MMP11, MAP3K8, PRKDC, PAK2, XDH, SIRT4,
KDM8, SPHK1, BRAF, SPTLC2, IRAK3, PTPN22, AKT2, DCLK1, BCHE, RPS6KL1, TASP1, PASK, CTSZ, NEK5, MAST4, GGPS1, DAPK1, HIPK2, ADAM23, MFN2, ACOD1, DYRK1B, EZH2, PTK6, PAK4,
PCSK6, PSEN1, JMJD7-PLA2G4B, ADAMTS13, MARK4, ITPKA, RBBP9, STK32C, TOP1, PRKAA1, RAB27A, PLA2G2D, BUB1B, IDH1, GSR, SLK, PNCK, ADAMTS12, TYR, KMT5C, CASP4, TPO, PRKAR1B, KDSR, KDM4B,
LIMK1, CRBN, CPN1, HAT1, MAK, ULK3, MAP3K11, MMP2, ADCY6, GRK6, QPCT, TMPRSS11D, PDK2, TESK2, AKR1B1, MYO3B, ALOX12B, HIPK4, TAOK3, KDM5A, HUNK, IRAK4, SIK2, CHEK1, PON1,
PDE1A, ACACB, PRKD1, DYRK1A, REN, PDE7A, USP14, SENP6, OXSR1, PTK2B, PCCB, MAP3K9, UGT1A1, IDO2, PKN3, CYP26B1, NOX1, APEH, PHF8, BMX, SAMD8, USP1, CDKL5, GALNS, CBS,
PLA2G12A, ATM, ACE2, PRKG2, CDK4, TSSK1A, NAPEPLD, PRKAG2, NT5E, PKLR, NSD1, ADCY4, NRBP2, NT5M, PRMT8, NEK10, NOX3, PTEN, ENTPD1, AMY1A, PTGS1, PI4KB, RRM1, PLCD4, FNTB,
CERS4, PDE10A, AOC3, CPA2, MAP3K12, TYK2, PGC, DIO1, AZIN2, C8orf44-SGK3, NIM1K, PAK1, CPN2, MAP2K5, NUAK2, SUV39H2, RIPK4, MMP20, KMT2C, ACER1, PLA2G4E, PNLIP, CAMKV, DYRK3, BRD8,
MAP4K2, PIK3CD, DYRK2, PLK2, LATS2, KDM6B, CYP4F3, HASPIN, CDK6, MAST3, NOS2, STK31, SRD5A2, CDK3, CYP27B1, JAK1, PLCB2, CYP46A1, TNKS, CTSD, PSMB8, DCLK2, HDAC7, RPS6KB2, ASAH1,
GGCX, TNK2, ADAMTS14, MMP7, WEE2, NAALADL1, RNPEPL1, HDAC4, KDM4E, MPO, SIRT7, F7, CPA4, NEK7, RIPK2, C1S, GZMK, MMP14, HMGCS1, PRCP, CAMK2A, NCOA1, GCSH, KLK4, SRPK1,
TAF1, TPH1, CSNK2B, FYN, WNK2, MMP27, PSMB2, CHEK2, MAP3K2, ALPK3, CTSS, AAK1, PDE3B, JMJD1C, PEPD, PDE9A, SENP8, MAP3K4, PLCH2, INPP5E, STK32A, NEK8, CTSF, MAST1, ADAM30,
SNRK, ADAMTS7, OTULIN, PLG, LVRN, CPA1, SETD2, ASPG, CASP9, CYP2F2P, PLCH1, SYNJ2, PIK3C2G, HDAC11, KAT2A, PDE7B, ADAMTS17, CHIA, STK10, CDK12, PIK3R5, KLK5, PLK3, CTSC, CPB2,
CYP2E1, MAP3K13, ADK, DAPK3, PRSS3, HPGDS, IMPA1, ALOXE3, AKT1, NT5C2, DGAT1, GRK5, TESK1, CYP8B1, CHAT, PLA2G4F, MGLL, COMT, IKBKB, UCHL3, MVD, RNPEP, PLCB1, ACER2, BCR,
STK17B, EIF2AK2, GZMH, ADAMTS2, DAGLA, IMPA2, IKBKE, MAPK15, SGK2, TRHDE, PLA2G4B, MAP3K10, PTGS2, EPHX2, INPP5A, TOP2A, PPME1, DCLK3, RCE1, DPEP1, WNK4, PIK3R1, KMT5B, CA9, KSR2,
PRKAR2B, ASPNAT, CTSA, CASP5, CA4, LSS, IDE, SMPD2, TRIM21, PLPP2, ADAMTS15, MAPK12, CDC42BPG, TRIM28, ULK1, USP5, NRBP1, MAP2K2, STK33, CBR1, NOX4, PRSS2, CERS5, PGA5, ADAMTS3,
PLCG1, CFD, BCKDK, AURKC, CAMK4, KLK6, PISD, PMVK, LRRK1, PSMB9, PDE4D, MAPK3, NT5C1A, SIK1, VRK3, SYNJ1, MMP25, METAP1D, ODC1, ACHE, SQLE, CA5A, CPZ, C1R, HDAC3,
TTBK1, SIRT1, DSTYK, LAP3, AMD1, FAAH, CTSL, STKLD1, PADI4, MYLK4, GTF3C4, CLK3, SGPP2, PREP, AURKA, MELK, KAT8, ADAM18, PHF2, LIMK2, CYP1B1, ADAM12, ABL2, ADAM33, KDM5C,
PLPP3, NEK2, KMT2A, MAP3K14, ADCY8, NEK1, INPP1, RPS6KA3, GAD2, CA7, DHFR2, MAP2K1, DMPK, KLK8, RAPGEF3, MME, SETD7, TAF1L, TBXAS1, CDC42BPA, PARP3, BCAT2, GAA, MGAM, UCHL1,
JAK2, GATM, ALOX15, CDC7, PARP1, CYP26C1, CA12, PAFAH2, CASP14, NUDT7, SENP7, ITPKC, PTGES3, NAALAD2, TXK, CLK4, SCPEP1, MAPKAPK3, LTC4S, LCK, CA1, MAPKAPK2, KDM2A, PXK, MTR,
PPIA, PRSS1, KDM2B, CDK10, ADAM10, RRM2, HRAS, BLK, ENTPD2, PDE11A, MAOB, ADAMTS18, INPP4A, ADCY1, PLCD1, KRAS, CSNK2A1, PLA2G1B, PDE4A, CYP4F22, PROC, ADCK1, CTSH, KMT5A, CSNK1G1,
KAT5, KSR1, FGR, PDE6G, ATR, CYP4F12, MAP3K1, NPEPL1, PRKG1, FDPS, CYP2J2, NAAA, PRKCE, FOLH1B, CAMK1D, ATAD2, MASTL, PPAT, PGA4, CYP2U1, INPP4B, ABL1, MOS, DDAH1, HDAC5,
CYP21A1P, PIM3, ABAT, SMPDL3B, VRK1, BMP1, SIK3, ASH1L, GRK1, PLA2G10, CDK19, GART, ARG1, AMY1C, MPST, F11, SETDB2, CDK11B, SETDB1, TRIB3, EZH1, TH, ACSS2, DPP9, ABHD6,
MMP8, TAT, TRIB2, PIK3C2B, STK26, CDK15, DAPK2, KDM1B, ELANE, LIPE, STRADA, PARP2, PRSS8, NT5C1B, HDAC8, CFB, FES, PDE4B, DNMT1, STK4, OCRL, PKMYT1, TGM2, KALRN, KDM6A,
PRMT1, CYP4F2, MYLK3, TAOK2, NRAS, MAP4K5, CYP2A7, ADAM8, DYRK4, SGPL1, LPIN1, RPS6KA1, GGH, CYP11A1, MAPK6, TSSK1B, PLD1, CYP2W1, CAPN1, ST14, YES1, MLYCD, VNN1, LOXL2, PKM,
CYP39A1, CSNK1A1, ADAMTS4, CYP2A6, MAOA, HDAC2, SUV39H1, BRSK2, PDK3, TP53RK, CTSK, MOGAT2, PTGES, ACACA, CAPN2, PIP5K1B, PDPK2P, DDC, F9, VKORC1, ELP3, ATG4B, EED, TMPRSS6, ADCY10,
KLKB1, KATNA1, CPXM1, PLPP1, MAP3K5, TEX14, KYAT1, RPS6KA4, CYP7A1, PRKCD, MAP4K4, VRK2, AURKB, FRK, PRP4K, SMPDL3A, ALOX5, CYP24A1, GAD1, PDE8A, STK40, PRMT6, PCCA, CPA3, ADAM11,
CSNK2A2, NOS1, TRIM38, HDAC10, MAP2K3, IYD, PIK3CA, CSNK1E, HIPK1, SETD1B, GZMA, STK36, KDM5B, PSMD14, MAPK11, MAPK8, GSK3B, MAPK9, CYP19A1, GSTO1, ADCY9, IDO1, MAP2K6, SPEG, EIF2AK3,
OGA, FKBP1C, PHKG1, PRKAA2, CES1P1, WHR1, NLK, PIK3R4, GZMB, XPNPEP3, ADCK2, BRD1, RRM2B, PLA2G3, CPM, TTBK2, ERAP1, NUAK1, EEF2K, TSSK3, FKBP1A, ACER3, ADAMTS9, WNK1, CDA,
DIO3, DNMT3A, XPNPEP2, MTOR, HDAC1, DPP4, CDK11A, DEGS2, PKN2, CAMK2G, HPGD, SIRT2, NCOA2, DUOX2, LATS1, PRSS3P2, ADAM9, SGMS1, TWF1, MMP17, PRKAG1, ABHD12, KDM7A, CILK1, LYN,
CDK7, PAK6, INPP5B, ADAM17, TSSK2, CYP3A43, PON3, UHMK1, PDE6C, ADA, KLK14, ADCY2, MYO3A, CERS2, ADAMTS16, PDE6D, BACE1, DBH, PLCE1, MARK1, PLCD3, ARAF, TAOK1, EHMT2, CYP27A1,
STRADB, MAST2, F12, CTRL, CTSB, ITPKB, RAPGEF4, TTK, MARK2, PDE4C, PSKH1, TNK1, LPIN2, PTGDS, SPTLC3, SGMS2, SMPD4
